Organism: Drosophila melanogaster
Source: Alliance of Genome Resources curated wild-type expression

Genes expressed here (14):
- cact (cactus): (adult stage, immunohistochemistry) PMID:10192771
- CG44247 (uncharacterized protein): (adult stage, in situ reporter) PMID:22982669
- dlg1 (discs large 1): (adult stage, immunohistochemistry) PMID:14689489
- how (held out wings): (adult stage, in situ reporter) PMID:20010822
- lectin-37Da (lectin-37Da): (adult stage, RT-PCR) PMID:16475980
- lectin-37Db (lectin-37Db): (adult stage, RT-PCR) PMID:16475980
- Lectin-galC1 (Galactose-specific C-type lectin): (adult stage, RT-PCR) PMID:16475980
- Mef2 (Myocyte enhancer factor 2): (adult stage, in situ reporter) PMID:25972811
- Mhc (Myosin heavy chain): (adult stage, in situ reporter) PMID:25972811
- Mhcl (Myosin heavy chain-like): (adult stage, immunohistochemistry) PMID:23246571
- MnM (myomesin and myosin binding protein): (adult stage, RNA in situ) PMID:33033063
- Nep4 (Neprilysin 4): (adult stage, in situ reporter) PMID:22583317; (P-stage, in situ reporter) PMID:22583317
- Octbeta2R (Octopamine beta2 receptor): (adult stage, in situ reporter) PMID:25743690
- tn (thin): (adult stage, immunohistochemistry) PMID:23729735

Further genes annotated to more specific terms (102):
Gapdh1 qm unc-45 Actn tmod sd Strn-Mlck htl DAAM sals babo Oct-TyrR nonA mbl Pglym78 Scp1 dsx Cyfip bt Syt12 blow Coq2 Act88F Ald1 Tm1
cpb TpnC41C Tpi Syt1 nerfin-1 up Pak GstS1 Rbf VAChT Obsc bru1 vg sns TBPH ebd1 superdeath Tig Zasp52 salm Opa1 Cbp53E fln SCAR Itpr
sls Bx Csp dia Klp68D GluRIIE kirre RyR CG4239 lbe fliI Zasp66 Wnt4 sing Fkbp12 mib2 Zasp67 Act79B Rbfox1 zormin Oamb RhoGAP68F ewg Cyt-b5-r ap
Gdap1 Gpdh1 neur Lnk bib Fas2 Mlc1 whd Atpalpha Dgk b Cf2 Pgk nrm wupA SERCA TpnC4 mbc GluRIIA nrv1 Sh Vha68-1 betaTub60D Vha16-1 fru
Akt ste24a

Structure: adult somatic muscle cell
Any muscle cell (FBbt:00005074) that is part of some adult somatic muscle (FBbt:00058784).
Identifier: FBbt:00003259
Synonyms: adult skeletal muscle cell
Parent terms: is a somatic muscle cell; is a adult muscle cell; part of adult somatic muscle
Child terms with annotated genes: adult somatic muscle cell of head (10); somatic muscle cell of neck (7); adult somatic muscle cell of thorax (102); adult somatic muscle cell of abdomen (11); ejaculatory bulb muscle cell (1); temporary eclosion muscle cell (1)
